Organism: Mus musculus
Source: SMPDB, Enrichment Map gene sets
Note: members projected from human orthologs

Genes (21):
Acat2, Cyp51, Dhcr24, Ebp, Fdft1, Fdps, Ggps1, Hmgcr, Hsd17b7, Idi1, Lipa, Lss, Msmo1, Mvd, Mvk, Nsdhl, Pmvk, Sc5d, Soat1, Sqle, Tm7sf2

Pathway: Rosuvastatin Action Pathway
Identifier: SMP0000092
